Angelman syndrome due to paternal uniparental disomy of chromosome 15
Homo sapiens, Orphanet rare diseases and associated genes

Identifier: ORPHA:98795
Parent terms: is a Paternal uniparental disomy syndrome; is a Angelman syndrome

Associated genes (1):
- UBE3A (ubiquitin protein ligase E3A): role in the phenotype, PMID:22670133 PMID:24876791 PMID:25212744
